Organism: Homo sapiens
Source: MSigDB 2026.2.Hs, GO biological process

Members (1328):
AAK1 ABCA1 ABCA12 ABCA13 ABCA2 ABCA3 ABCC4 ABHD17A ACAP2 ACBD3 ACE2 ACKR3 ACKR4 ACSL3 ACTB ACTG1 ACTN2 ACTR1A ADGRE2 ADIPOQ ADM ADORA3 ADRA2A ADRB2 AGAP2
AGER AHI1 AKAP5 AKTIP ALDH7A1 ALMS1 ALS2 ALS2CL AMN AMPH ANGPT1 ANK1 ANK3 ANKFY1 ANKRD13A ANKRD13B ANKRD13D ANKRD27 ANKRD50 ANXA1 ANXA13 ANXA2 ANXA2P2 ANXA3 ANXA8
ANXA8L1 AP1AR AP1B1 AP1G1 AP1G2 AP1M1 AP1M2 AP1S1 AP1S2 AP1S3 AP2A1 AP2A2 AP2B1 AP2M1 AP2S1 AP3B1 AP3B2 AP3D1 AP3M1 AP3M2 AP3S1 AP3S2 AP4B1 AP4E1 AP4M1
AP4S1 AP5B1 AP5M1 AP5S1 AP5Z1 APELA APLN APLNR APOA5 APOBR APOC1 APOC2 APOC3 APOE APOLD1 APP ARAP1 ARAP3 ARC ARCN1 ARF1 ARF3 ARF4 ARF5 ARF6
ARFGAP2 ARFGAP3 ARFGEF1 ARFGEF2 ARFGEF3 ARFIP1 ARFRP1 ARHGAP1 ARHGAP27 ARHGAP44 ARHGAP8 ARHGDIA ARHGEF37 ARL1 ARL11 ARL14 ARL17B ARL3 ARL4A ARL4C ARL4D ARL5A ARL5B ARL5C ARL6
ARL8A ARL8B ARPC3 ARR3 ARRB1 ARRB2 ASGR1 ASGR2 ATAD1 ATG14 ATG7 ATP13A2 ATP2C1 ATP6AP1 ATP6AP2 ATP6V0A1 ATP6V0A4 ATP6V0C ATP6V0D1 ATP6V1A ATP6V1B1 ATP6V1B2 ATP6V1C1 ATP6V1D ATP6V1F
ATP6V1G1 ATP6V1G2 ATP6V1G3 ATP6V1H ATP9A ATP9B ATXN2 B2M BAIAP3 BBS1 BBS2 BECN1 BECN2 BET1 BET1L BICD1 BICD2 BIN1 BLOC1S1 BLOC1S2 BLOC1S5 BLOC1S6 BLTP1 BLTP3B BLZF1
BMP2K BNIP1 BRSK1 BRSK2 BSN BTBD8 BTK C2CD5 C3 C9orf72 CACFD1 CACNA1B CACNB4 CADPS CADPS2 CALCA CALCRL CALM3 CALY CANX CAPN10 CAPN2 CARTPT CASK CASP3
CATSPERT CAV1 CAV2 CAV3 CBARP CBL CCDC158 CCDC22 CCDC32 CCDC91 CCDC93 CCL19 CCL21 CCL3 CCL5 CCL8 CCR1 CCR2 CCR7 CCZ1 CCZ1B CD14 CD160 CD163 CD163L1
CD177 CD300A CD320 CD36 CD44 CD6 CD63 CD81 CD84 CD9 CDC50A CDC50B CDH2 CDK16 CDK5 CEACAM1 CECR2 CEP19 CERS2 CES1 CHGA CHM CHML CHMP1A CHMP1B
CHMP2A CHMP2B CHMP3 CHMP4A CHMP4B CHMP4BP1 CHMP4C CHMP5 CHMP6 CHMP7 CIDEB CLASP1 CLASP2 CLCN3 CLEC16A CLEC4M CLEC9A CLN3 CLN5 CLNK CLTA CLTB CLTC CLTCL1 CLTRN
CLU CMTM6 CNIH1 CNIH2 CNIH3 CNIH4 CNST COG1 COG2 COG3 COG4 COG5 COG6 COG7 COG8 COLEC12 COMMD1 COMMD10 COMMD2 COMMD3 COMMD4 COMMD5 COMMD6 COMMD7 COMMD8
COMMD9 COPA COPB1 COPB2 COPE COPG1 COPG2 COPS5 COPZ1 COPZ2 CORO1A CORO1C CORO7 CPLANE2 CPLX1 CPLX2 CPLX3 CPLX4 CPNE1 CRACR2A CREB3L2 CRHBP CRYZL2P-SEC16B CSK CSNK1D
CSPG5 CTAGE1 CTAGE15 CTAGE4 CTAGE6 CTAGE8 CTAGE9 CTBP1 CTNNB1 CTSL CTTN CUBN CUL3 CUX1 CXCL16 CXCL8 CXCR1 CXCR2 CYTH1 CYTH2 CYTH3 CYTH4 DAB2 DCLK1 DCTN1
DEF6 DENND10 DENND1A DENND1B DENND1C DENND2A DENND3 DENND5A DGKD DGKQ DIAPH1 DKK1 DLG4 DLL1 DMBT1 DMXL1 DMXL2 DNAJC13 DNAJC5 DNAJC6 DNM1 DNM2 DNM3 DOC2A DOC2B
DOP1A DOP1B DPP4 DPY30 DRD2 DRD3 DRD4 DTNBP1 DTX3L DVL1 DYNC1LI1 EEA1 EFNB2 EFR3A EGF EGFEM1P EHBP1 EHBP1L1 EHD1 EHD2 EHD3 EHD4 EIPR1 EMP2 ENDOU
ENPP1 ENPP2 ENTHD1 ENTR1 ENTREP1 EPG5 EPHB2 EPN1 EPN2 EPN3 EPS15 EPS15L1 EQTN ERC1 ERGIC1 ERGIC2 ERGIC3 ERP29 EVI5 EXOC1 EXOC2 EXOC3 EXOC3L1 EXOC3L2 EXOC3L4
EXOC4 EXOC5 EXOC6 EXOC6B EXOC7 EXOC8 EXPH5 EZR F2RL1 F8A1 F8A2 F8A3 FBXL20 FBXO45 FBXO8 FCER1A FCER1G FCER2 FCGR2B FCGR3A FCGRT FCHO1 FCHO2 FCHSD2 FCMR
FERRY3 FES FGA FGB FGG FGR FHIP1B FLOT1 FMN2 FMR1 FNBP1L FOLR1 FPR2 FSHR FUZ GAB2 GABARAPL1 GABARAPL2 GAK GAPVD1 GAS1 GAS7 GATA1 GATA2 GBF1
GCC2 GDI1 GDI2 GGA1 GGA2 GGA3 GHR GIT1 GIT2 GLTP GNAI1 GNAI2 GNAQ GOLGA2 GOLGA4 GOLGA5 GOLGA7 GOLPH3 GOLPH3L GOLT1A GOLT1B GOPC GOSR1 GOSR2 GP2
GPIHBP1 GPR107 GPR151 GPR15LG GPRASP1 GPX5 GRAMD1B GRB2 GREM1 GRIA1 GRIP1 GRIP2 GRIPAP1 GRK2 GRK3 GRK4 GRP GSG1L GTF2H2 H1-1 HAMP HAP1 HCK HEATR5A HEATR5B
HFE HGS HIP1 HIP1R HLA-F HMGXB4 HMMR HOOK1 HOOK2 HOOK3 HPCA HPS1 HPS4 HSPA8 HSPG2 HTT HYAL3 HYOU1 IER3IP1 IFNG IFT27 IGF1R IGF2R IGHE IL1RAPL1
IL4 ILDR1 ILRUN INPP5F INSIG1 INSR INTU IQSEC1 IQSEC2 IQSEC3 ITCH ITGA4 ITGAM ITGB1 ITGB2 ITGB3 ITSN1 ITSN2 JAGN1 KALRN KCNB1 KDELR1 KDELR2 KDELR3 KIF13A
KIF16B KIF1A KIF1B KIF1C KIF3B KIF5A KIT KLHL12 KLHL20 KLRC2 KLRF2 KRT18 KXD1 LAMP1 LAMTOR1 LAPTM4B LAPTM5 LDLR LDLRAD3 LDLRAP1 LEPROT LEPROTL1 LGALS3BP LGALS9 LGI3
LILRB1 LILRB4 LIN7A LLGL1 LLGL2 LMAN1 LMAN1L LMAN2 LMAN2L LMBR1L LMBRD1 LMTK2 LPAR1 LRP1 LRP10 LRP12 LRP1B LRP2 LRP3 LRP6 LRP8 LRPAP1 LRRC7 LRRK2 LY75
LYN LYPLA1 LYPLAL1 LYSET LYST LYVE1 M6PR MACF1 MAGEL2 MAGI2 MAP2K1 MAP2K2 MAPK1 MAPK15 MAPK3 MAPK8IP1 MAPK8IP3 MARCO MBTPS1 MC5R MCFD2 MDM2 MEGF10 MEGF6 MFSD2A
MGRN1 MIA2 MIA3 MICAL1 MICALL1 MICALL2 MILR1 MIR17 MIR185 MIR199A1 MIR205 MIR27B MKLN1 MLC1 MON1A MON1B MON2 MPPE1 MRC1 MRC2 MRGPRX2 MSN MSR1 MTM1 MTMR2
MTMR4 MVB12A MVB12B MX1 MX2 MYCBPAP MYH10 MYH9 MYLK MYO18A MYO1B MYO1D MYO5A MYO5B MYO6 NAPA NAPB NAPG NBAS NBR1 NCALD NCDN NCKAP1L NDRG4 NECAB2
NECAP1 NECAP2 NEDD4 NEDD4L NEU3 NF2 NKD2 NKG7 NLGN1 NLGN2 NLGN3 NLRP5 NPC1 NPC2 NPY NR4A3 NRBP1 NRG1 NRP1 NRXN1 NSF NSG1 NTF3 NUMB OLR1
OPHN1 OPTN ORAI1 OSBPL1A OSBPL2 OSBPL5 OTOF P2RX1 P2RY1 PACSIN1 PACSIN2 PARK7 PCLO PCSK9 PDCD6 PDCD6IP PDLIM7 PDPK1 PEF1 PEG10 PGAP1 PHAF1 PHETA1 PHETA2 PI4KB
PICALM PICK1 PIGR PIK3C2A PIK3C3 PIK3CB PIK3CD PIK3CG PIK3R4 PIKFYVE PINK1 PIP4K2A PIP4K2B PIP5K1C PITPNB PKDCC PLA2G3 PLA2G4E PLA2G5 PLA2R1 PLAA PLCG2 PLD1 PLD2 PLD3
PLD4 PLEK PLEKHA3 PLEKHF1 PLEKHF2 PLEKHJ1 PLEKHM1 PLIN3 PLLP PLPP3 PLS3 PLXNB2 POMC POPDC1 PPFIA2 PPFIA3 PPP3CA PPP3CB PPP3CC PPP3R1 PPP6C PPT1 PREB PREPL PRG4
PRICKLE1 PRKAA1 PRKAR1B PRKCA PRKCB PRKCG PRKCI PRKD1 PRKN PROM2 PRRT2 PRSS12 PSD PSD2 PSD3 PSD4 PSEN1 PSMD14 PTEN PTPN23 RAB10 RAB11A RAB11B RAB11FIP1 RAB11FIP2
RAB11FIP3 RAB11FIP4 RAB11FIP5 RAB12 RAB13 RAB14 RAB15 RAB17 RAB1A RAB1B RAB1C RAB20 RAB21 RAB22A RAB25 RAB26 RAB27A RAB27B RAB29 RAB2A RAB2B RAB30 RAB31 RAB32 RAB33B
RAB34 RAB35 RAB36 RAB37 RAB38 RAB39A RAB39B RAB3A RAB3B RAB3C RAB3D RAB3GAP1 RAB3IP RAB40A RAB40AL RAB40B RAB40C RAB41 RAB43 RAB44 RAB4A RAB4B RAB5A RAB5B RAB5C
RAB6A RAB6B RAB6C RAB6D RAB7A RAB7B RAB8A RAB8B RAB9A RAB9B RABEP1 RABEPK RABGEF1 RABGGTA RABIF RAC1 RAC2 RACK1 RALA RALB RALBP1 RAMP1 RAMP2 RAMP3 RANGRF
RAP1A RAP1B RAP1BL RAPGEF4 RASEF RASSF9 RBSN RCSD1 RDX REPS1 REPS2 RER1 REST RGP1 RHBDF2 RHOB RHOBTB3 RIC1 RILP RIMBP2 RIMS1 RIMS2 RIMS3 RIMS4 RIN1
RIN2 RIN3 RINL RINT1 RNASEK RNF126 RNF139 RNF216 ROCK1 RP2 RPH3A RPH3AL RSC1A1 RSPO1 RUBCN RUBCNL RUFY1 RUFY4 S100A10 S100A13 SACM1L SAG SAMD9 SAR1A SAR1B
SCAMP1 SCAMP2 SCAMP3 SCAMP4 SCAMP5 SCAP SCARA3 SCARA5 SCARB1 SCARB2 SCARF1 SCARF2 SCART1 SCFD1 SCFD2 SCIN SCN11A SCRIB SCRN1 SCYL1 SCYL2 SDC1 SDC4 SDCBP SDF4
SEC13 SEC16A SEC16B SEC22A SEC22B SEC22C SEC23A SEC23B SEC23IP SEC24A SEC24B SEC24C SEC24D SEC31A SEC31B SELE SEPTIN1 SEPTIN4 SEPTIN5 SEPTIN8 SERPINE1 SFRP4 SFT2D1 SFT2D2 SFT2D3
SGIP1 SGSM2 SGSM3 SH3GL1 SH3GL2 SH3GL3 SH3TC2 SHISA5 SIGLEC1 SLC17A5 SLC17A6 SLC17A7 SLC17A8 SLC18A1 SLC18A2 SLC2A4 SLC30A8 SLC32A1 SLC4A8 SLC66A2 SLC9B2 SMAP1 SMCR8 SMPD3 SNAP23
SNAP25 SNAP29 SNAP47 SNAP91 SNAPIN SNCA SNCB SNCG SNF8 SNX1 SNX12 SNX16 SNX17 SNX18 SNX2 SNX27 SNX3 SNX30 SNX31 SNX32 SNX33 SNX4 SNX5 SNX6 SNX7
SNX8 SNX9 SORCS1 SORL1 SORT1 SOX30 SPAG9 SPAST SPHK1 SPHK2 SPI1 SPIRE1 SPIRE2 SPTBN1 SPTBN2 SPTBN4 SQSTM1 SRC SSC4D SSC5D STAB1 STAB2 STAM STAM2 STBD1
STEAP2 STEEP1 STON1 STON2 STX10 STX11 STX12 STX16 STX17 STX18 STX19 STX1A STX1B STX2 STX3 STX4 STX5 STX6 STX7 STX8 STXBP1 STXBP2 STXBP3 STXBP5 STXBP5L
STXBP6 SURF4 SUSD4 SV2A SV2B SV2C SYCN SYK SYN1 SYN2 SYN3 SYNDIG1 SYNGR1 SYNGR2 SYNGR3 SYNGR4 SYNJ1 SYNJ2 SYP SYS1 SYT1 SYT10 SYT11 SYT12 SYT13
SYT15 SYT17 SYT2 SYT3 SYT4 SYT5 SYT6 SYT7 SYT8 SYT9 SYTL1 SYTL2 SYTL3 SYTL4 SYTL5 TAC1 TAMALIN TAPBP TBC1D10A TBC1D10B TBC1D10C TBC1D14 TBC1D17 TBC1D20 TBC1D21
TBC1D23 TBC1D4 TBC1D5 TBC1D8B TEX261 TF TFG TFR2 TFRC TGFBRAP1 TINAGL1 TLK1 TM9SF4 TMCC1 TMED1 TMED10 TMED2 TMED3 TMED4 TMED5 TMED6 TMED7 TMED8 TMED9 TMEM108
TMEM115 TMEM167A TMEM167B TMEM175 TMEM50A TMEM50B TMEM79 TMEM87A TMEM87B TMF1 TNFAIP2 TNK2 TOM1 TOR1A TPCN2 TPH1 TRAK1 TRAK2 TRAPPC1 TRAPPC10 TRAPPC11 TRAPPC12 TRAPPC13 TRAPPC2 TRAPPC2B
TRAPPC2L TRAPPC3 TRAPPC3L TRAPPC4 TRAPPC5 TRAPPC6A TRAPPC6B TRAPPC8 TRAPPC9 TRARG1 TRIM23 TRIM27 TRIP11 TRPV6 TSC2 TSG101 TSNARE1 TSPAN18 TVP23A TVP23B TVP23C UBAP1 UBE2O UBQLN2 UBXN6
UEVLD UNC119 UNC13A UNC13B UNC13C UNC13D USE1 USH1G USO1 USP46 USP6 USP6NL USP7 UVRAG VAC14 VAMP1 VAMP2 VAMP3 VAMP4 VAMP5 VAMP7 VAMP8 VAPA VAPB VCP
VEGFA VIPAS39 VLDLR VPS11 VPS13A VPS13B VPS13C VPS16 VPS18 VPS25 VPS26A VPS26B VPS26C VPS28 VPS29 VPS33A VPS33B VPS35 VPS35L VPS36 VPS37A VPS37B VPS37C VPS37D VPS39
VPS41 VPS45 VPS4A VPS4B VPS50 VPS51 VPS52 VPS53 VPS54 VPS8 VPS9D1 VTA1 VTI1A VTI1B VTN WASF1 WASH3P WASH6P WASHC1 WASHC2A WASHC2C WASHC3 WASHC4 WASHC5 WASL
WDR41 WDR44 WDR54 WDR81 WDR91 WHAMM WIPF3 WIPI1 WNT3A WNT7A YIF1A YIF1B YIPF1 YIPF2 YIPF4 YIPF5 YIPF6 YIPF7 YKT6 ZDHHC2 ZFYVE16 ZFYVE27 ZFYVE9 ZNRF1 ZNRF2
ZP3 ZP4 ZW10

Gene set: GOBP_VESICLE_MEDIATED_TRANSPORT
vesicle-mediated transport
Exact source: GO:0016192
